Organism: Homo sapiens
Source: DisGeNET, curated associations
Class: Neoplastic Process

Associated genes (12):
- HRAS (HRas proto-oncogene, GTPase): score 0.50; CTD; 1 papers
- EGFR (epidermal growth factor receptor): score 0.40; CTD; 1 papers
- CCND1 (cyclin D1): score 0.33; CTD; 1 papers
- ERBB2 (erb-b2 receptor tyrosine kinase 2): score 0.33; CTD; 1 papers
- PTGS2 (prostaglandin-endoperoxide synthase 2): score 0.33; CTD; 2 papers
- CDKN1A (cyclin dependent kinase inhibitor 1A): score 0.32; CTD; 1 papers
- TGFA (transforming growth factor alpha): score 0.32; CTD; 1 papers
- TGFB1 (transforming growth factor beta 1): score 0.32; CTD; 1 papers
- ODC1 (ornithine decarboxylase 1): score 0.31; CTD; 1 papers
- SOD2 (superoxide dismutase 2): score 0.31; CTD; 1 papers
- NQO1 (NAD(P)H quinone dehydrogenase 1): score 0.30; CTD; 1 papers
- SPRR1A (small proline rich protein 1A): score 0.30; CTD; 1 papers

Disease: Papilloma
UMLS: C0030354
